Organism: Homo sapiens
Source: miEAA, NPInter mature

microRNAs (78):
hsa-miR-101-3p, hsa-miR-103a-2-5p, hsa-miR-1178-3p, hsa-miR-125a-3p, hsa-miR-125b-2-3p, hsa-miR-1261, hsa-miR-1278, hsa-miR-128-3p, hsa-miR-1283, hsa-miR-129-5p, hsa-miR-132-3p, hsa-miR-141-3p, hsa-miR-144-3p, hsa-miR-154-3p, hsa-miR-155-3p, hsa-miR-15b-5p, hsa-miR-16-1-3p, hsa-miR-185-3p, hsa-miR-194-5p, hsa-miR-195-3p, hsa-miR-196b-3p, hsa-miR-199a-5p, hsa-miR-199b-5p, hsa-miR-200a-5p, hsa-miR-203a-3p,
hsa-miR-21-3p, hsa-miR-212-5p, hsa-miR-216a-3p, hsa-miR-217-5p, hsa-miR-221-3p, hsa-miR-223-3p, hsa-miR-27a-3p, hsa-miR-27b-3p, hsa-miR-299-3p, hsa-miR-3065-3p, hsa-miR-30a-3p, hsa-miR-30b-3p, hsa-miR-30c-1-3p, hsa-miR-30d-3p, hsa-miR-30e-3p, hsa-miR-3118, hsa-miR-3119, hsa-miR-3129-5p, hsa-miR-3163, hsa-miR-337-3p, hsa-miR-33a-3p, hsa-miR-3681-3p, hsa-miR-374a-3p, hsa-miR-374b-3p, hsa-miR-409-3p,
hsa-miR-409-5p, hsa-miR-424-5p, hsa-miR-4274, hsa-miR-485-3p, hsa-miR-490-3p, hsa-miR-497-3p, hsa-miR-499a-3p, hsa-miR-501-3p, hsa-miR-502-5p, hsa-miR-506-3p, hsa-miR-508-3p, hsa-miR-509-3-5p, hsa-miR-509-3p, hsa-miR-513a-3p, hsa-miR-513b-5p, hsa-miR-520d-3p, hsa-miR-524-3p, hsa-miR-539-5p, hsa-miR-548l, hsa-miR-548m, hsa-miR-548n, hsa-miR-552-3p, hsa-miR-561-3p, hsa-miR-580-3p, hsa-miR-582-3p,
hsa-miR-590-3p, hsa-miR-664a-3p, hsa-miR-767-3p

microRNA set: GALNT7
